DOHH
Homo sapiens, miEAA, miRTarBase mature

microRNAs (12):
- hsa-miR-149-5p
- hsa-miR-331-3p
- hsa-miR-4655-3p
- hsa-miR-642a-5p
- hsa-miR-6749-3p
- hsa-miR-6795-3p
- hsa-miR-6801-3p
- hsa-miR-6803-3p
- hsa-miR-6810-3p
- hsa-miR-6815-3p
- hsa-miR-6826-3p
- hsa-miR-6887-3p
